Rab18
Mus musculus, miEAA, NPInter mature

microRNAs (8):
mmu-miR-190a-5p, mmu-miR-190b-5p, mmu-miR-322-3p, mmu-miR-433-3p, mmu-miR-466g, mmu-miR-468-3p, mmu-miR-704, mmu-miR-802-5p
